# organelle assembly

Organism: Danio rerio
Source: Gene Ontology annotations
Aspect: biological process
Further genes annotated only to more specific terms: 450
Evidence codes: ISS sequence or structural similarity

The aggregation, arrangement and bonding together of a set of components to form an organelle. An organelle is an organized structure of distinctive morphology and function. Includes the nucleus, mitochondria, plastids, vacuoles, vesicles, ribosomes and the cytoskeleton. Excludes the plasma membrane.

Genes annotated directly (1):
- ythdf2 (YTH N6-methyladenosine RNA binding protein F2): involved in, ISS

Identifier: GO:0070925
Parent terms: is a organelle organization; is a cellular component assembly
Child terms with annotated genes: autophagosome assembly (35); acrosome assembly (4); phagolysosome assembly (4); multivesicular body assembly (1); cilium assembly (242); postsynaptic specialization assembly (4); membraneless organelle assembly (170)
